16132688-Table1
Homo sapiens, Harmonizome dataset GeneSigDB Published Gene Signatures

Study: PMID:16132688
Link: http://genesigdb.org/genesigdb/signaturedetail.jsp?signatureId=16132688-Table1
Set type: PubMedID
Association: gene-PubMedID associations by PubMedID of publication reporting gene signature
Measurement: association by data aggregation

Genes (11):
- BBS5 (Bardet-Biedl syndrome 5)
- CAST (calpastatin)
- CDK2AP1 (cyclin dependent kinase 2 associated protein 1)
- FAM241A (family with sequence similarity 241 member A)
- NCK2 (NCK adaptor protein 2)
- NUDT4 (nudix hydrolase 4)
- PRIM2 (DNA primase subunit 2)
- RPS25 (ribosomal protein S25)
- TPRG1L (tumor protein p63 regulated 1 like)
- TRIOBP (TRIO and F-actin binding protein)
- WDR12 (WD repeat domain 12)
